F-box domain binding (GO:1990444)
Homo sapiens, miEAA, GO Annotations indirect mature

microRNAs (100):
hsa-miR-101-3p hsa-miR-1200 hsa-miR-1273h-5p hsa-miR-1277-5p hsa-miR-1301-3p hsa-miR-1303 hsa-miR-130b-3p hsa-miR-151a-5p hsa-miR-181a-5p hsa-miR-1827 hsa-miR-190a-3p hsa-miR-193b-5p hsa-miR-197-3p hsa-miR-1976 hsa-miR-19a-3p hsa-miR-19b-3p hsa-miR-2681-5p hsa-miR-26b-5p hsa-miR-30b-3p hsa-miR-3123 hsa-miR-3148 hsa-miR-3149 hsa-miR-3187-3p hsa-miR-3190-3p hsa-miR-32-5p
hsa-miR-329-3p hsa-miR-335-5p hsa-miR-33a-5p hsa-miR-34b-3p hsa-miR-362-3p hsa-miR-3681-5p hsa-miR-3689a-3p hsa-miR-3689b-3p hsa-miR-3689c hsa-miR-3689d hsa-miR-376b-5p hsa-miR-376c-5p hsa-miR-377-5p hsa-miR-379-3p hsa-miR-3929 hsa-miR-3941 hsa-miR-411-5p hsa-miR-4282 hsa-miR-4324 hsa-miR-4435 hsa-miR-4478 hsa-miR-4491 hsa-miR-455-3p hsa-miR-4649-3p hsa-miR-4657
hsa-miR-4701-5p hsa-miR-4735-5p hsa-miR-4755-3p hsa-miR-4775 hsa-miR-4789-5p hsa-miR-4797-5p hsa-miR-483-5p hsa-miR-485-5p hsa-miR-493-3p hsa-miR-499a-3p hsa-miR-499b-3p hsa-miR-5011-5p hsa-miR-5191 hsa-miR-544b hsa-miR-548c-3p hsa-miR-548s hsa-miR-550b-2-5p hsa-miR-5692a hsa-miR-582-5p hsa-miR-588 hsa-miR-590-3p hsa-miR-603 hsa-miR-6086 hsa-miR-6124 hsa-miR-634
hsa-miR-6499-3p hsa-miR-6504-3p hsa-miR-6516-5p hsa-miR-655-5p hsa-miR-665 hsa-miR-6761-5p hsa-miR-6779-5p hsa-miR-6780a-5p hsa-miR-6807-5p hsa-miR-6808-5p hsa-miR-6832-5p hsa-miR-6833-5p hsa-miR-6840-3p hsa-miR-6849-5p hsa-miR-6851-5p hsa-miR-6880-5p hsa-miR-6884-5p hsa-miR-6893-5p hsa-miR-7160-5p hsa-miR-7161-3p hsa-miR-7847-3p hsa-miR-8485 hsa-miR-873-5p hsa-miR-93-5p hsa-miR-940
